CLDN19
Homo sapiens, Harmonizome dataset Pathway Commons Protein-Protein Interactions

claudin 19. The product of this gene belongs to the claudin family. It plays a major role in tight junction-specific obliteration of the intercellular space, through calcium-independent cell-adhesion activity. Defects in this gene are the cause of hypomagnesemia renal with ocular involvement (HOMGO). HOMGO is a progressive renal disease characterized by primary renal magnesium wasting with hypomagnesemia, hypercalciuria and nephrocalcinosis associated with severe ocular abnormalities such as bilateral chorioretinal scars, macular colobomata, significant myopia and nystagmus. Alternatively spliced transcript variants encoding distinct isoforms have been identified for this gene. [provided by RefSeq, Jun 2010] (NCBI Entrez Gene Database, 149461)

Link: http://www.ncbi.nlm.nih.gov/gene/149461
Set type: interacting protein
Association: protein-protein associations from low-throughput or high-throughput protein-protein interaction data
Measurement: association by data aggregation

Genes (3):
CLDN16, CLDN18, SRPK2
